mucopolysaccharidosis type IVB
Caenorhabditis elegans, Alliance of Genome Resources disease annotations

A mucopolysaccharidosis IV characterized by skeletal dysplasia, corneal clouding, and increased urinary keratan sulfate excretion that has material basis in homozygous or compound heterozygous mutation in the GLB1 gene on chromosome 3p22.3.

Identifier: DOID:0111392
Synonyms: beta-D-galactosidase deficiency; Morquio's disease Type B; Morquio disease B; Morquio disease type B; Morquio syndrome B; Morquio Syndrome, Type B
Parent terms: is a autosomal recessive disease; is a mucopolysaccharidosis IV
Evidence codes: IEA electronic annotation

Associated genes (1):
- bgal-1 (Beta-galactosidase): implicated via orthology, IEA based on GLB1 (Hsa)
